PGR (progesterone receptor)
Homo sapiens, ChEA3 tissue library, muscle

Content: genes co-expressed with the factor in samples of this tissue

Co-expressed genes (300):
RPS6KA5, RP11-9J18.1, MBD5, DNM1P51, ZNF280D, CSPG4P12, ZNF483, CATSPER2, RP11-124L9.2, BAZ2B, RP11-1023L17.1, NAIP, ZNF383, GPR155, ZNF891, ABCC9, SHPRH, ZNF445, AKR1B15, RP11-226E21.4, BCLAF3, SMAD2, DGKG, TTC7B, KLF8,
ZNF546, AGO3, ZNF506, KANSL1L, ICA1L, CNKSR3, GABPB2, ANKLE1, RP11-15J10.8, MPV17L, ZBTB25, TIGD1, CCSER1, AC010886.2, DNAH11, ERVW-1, DLEU1, FMO5, HYKK, MDM4, PEX26, RP11-568K15.1, MTO1, SZT2, HPGD,
SSBP2, CTD-2554C21.2, SNX29P2, NWD1, MAPKAPK5, SLC25A16, LRIG2, ZNF529, ZNF347, POU5F2, CROCCP3, GK5, SSTR2, RP11-386I23.1, HLA-L, BCAS3, NFIA, DDX53, ZFP14, HYCC2, STARD9, ARIH1, TMEM236, RPAP2, GPATCH2L,
CAPS2, VPS13B, NOPCHAP1, ZNF385C, ZNF562, RP11-1016B18.1, ZC3H12D, TCF23, RP11-484L7.2, PXMP4, AP3B2, ZNF793, GOLGA2P5, CFLAR, TPCN2, CD160, MAGI2, CCDC144BP, DPH6, ZC3H6, SLC35E3, ADAM32, ZNF264, ZBTB37, ZNF37A,
P2RX7, LIPJ, ZNF493, ZNF780A, FAM47E, ZNF527, IKZF3, WDR7, AC000367.1, ATP9B, HOOK3, ZNF44, ZNF568, GPLD1, MLANA, SLC14A2, MACROD2, FOXP2, SETMAR, ZNF814, RP11-307A17.2, ZNF774, DMAC2L, TPH2, PDE6A,
ZNF26, C5AR2, HECW1, HCAR1, TMEM192, ZNF429, CARINH, TMC2, GOLGA8R, ZBTB20, CNTNAP3B, ADAMTSL3, HERC2P9, C12orf76, AL354822.1, ZNF674, ZNF519, FRRS1L, ARL17B, RP11-646I6.3, B4GALNT2, C4BPB, PLEKHM3, SLMAP, RP1-76C18.1,
LAIR1, INPP5B, SCAI, REL, C2orf92, CCDC30, N4BP2L2, LRRC57, ZNF233, PLA2G2C, KCNB1, SCART1, CA5B, ST8SIA1, SLC27A5, ABRAXAS1, FAM241A, C2orf81, LRCH3, METTL8, ZNF780B, ZNF717, DGKB, CLN5, MYO15A,
SPATA6L, GLB1L3, POLR1HASP, FBXL20, AC008072.1, INO80D, HLA-DQA1, CC2D2B, PTCHD1, CCDC171, CCDC180, RALGAPA1, EPC1, PKD1L2, CYB5R4, HELB, WHAMMP3, ATXN3, EFCAB12, DNM3, CYB5R5, IGFL4, ACSF3, EFCAB3, FRK,
CHST12, RDH16, CHP2, RIC3, NFX1, ZNF470, SLFN12L, RP11-124L9.1, LINS1, PHC3, CCDC125, SYNE1, CTD-2026D20.3, ZNF37BP, KIR3DX1, SERPINA10, RP11-455G16.1, KIAA0825, ZNF549, CASP10, ZNF382, PLEKHA1, ZNF471, MCF2L2, CECR7,
ZNF844, YIPF4, RP11-111M22.2, LILRB4, ZNF791, HINFP, PTH2R, SFT2D2, SIDT1, OLA1P3, ICE2, ALPK1, INO80C, BMPR1A, SCG3, TEX9, ZNF19, TPTE2P2, CIITA, PCDHGA6, DDHD1, NEDD4, CYP3A5, CD84, RP11-10O17.1,
AC024560.3, LRRTM4, FGF13, FAM228B, WDPCP, ITK, FAM221A, WHAMMP2, CTCFL, ACSM2A, AL023806.1, PDE12, FBXO15, CD180, RNF125, ZMAT1, KCNMB1, SIGLEC10, DPY19L2P2, RP11-453N18.1, TEX35, GALR1, KIAA1328, ACSM2B, STK33,
WTIP, GADL1, APOL4, FSIP2, BCL2L14, ACSBG1, ZNF660, CA5A, LCLAT1, F2RL3, CATSPERG, KCNA2, BX004987.1, NPAP1, TMEM106B, BMS1P1, SLC37A2, PRDM5, TPRXL, EPB41L4A, KYNU, PPARGC1B, TMEM182, TTC34, ZNF431
